Organism: Saccharomyces cerevisiae S288C
Source: Gene Ontology annotations
Aspect: biological process
Evidence codes: IMP mutant phenotype

Genes annotated directly (8):
- FUS3 (mitogen-activated serine/threonine-protein kinase FUS3): involved in, IMP PMID:9566871
- RTT109 (H3 histone acetyltransferase RTT109): involved in, IMP PMID:11779788
- RTT105 (Rtt105p): involved in, IMP PMID:11779788
- RTT101 (cullin RTT101): involved in, IMP PMID:11779788
- RTT107 (Rtt107p): involved in, IMP PMID:11779788
- ELG1 (Elg1p): involved in, IMP PMID:11779788
- MMS1 (Mms1p): involved in, IMP PMID:11779788
- RTT103 (Rtt103p): involved in, IMP PMID:11779788

GO term: transposable element silencing
Any process that decreases the frequency, rate or extent of transposable element expression. Includes both DNA transposons and retrotransposons.
Identifier: GO:0010526
Synonyms: negative regulation of transposition, RNA-mediated
Parent terms: is a negative regulation of gene expression
Regulates: negatively regulates retrotransposition
